Organism: Homo sapiens
Source: LncTarD

Negatively regulated targets (1):
- CDH1 (cadherin 1): Hepatocellular carcinoma, histone modification, cancer progression(+);epithelial to mesenchymal transition(+);prognosis(-); PMID 29669339

Targets, other relation (1):
- EZH2 (enhancer of zeste 2 polycomb repressive complex 2 subunit): Hepatocellular carcinoma, interact with protein, cancer progression(+);epithelial to mesenchymal transition(+); PMID 29669339

Regulator (lncRNA or gene): LNCDQ
